# EMSN_225, allen brain

Organism: Homo sapiens
Source: Human Reference Atlas ASCT+B tables
Organ: allen brain
References: Siletti, Kimberly et al. 2022. "Transcriptomic diversity of cell types across the adult human brain." bioRxiv. https://doi.org/10.1101/2022.10.12.511898; https://doi.org/10.1101/2022.10.12.511898

Gene markers (3):
LAMA3, CASZ1, LINC02137

Located in: gray matter of forebrain
